Organism: Homo sapiens
Source: Harmonizome dataset Allen Brain Atlas Adult Human Brain Tissue Gene Expression Profiles
Set type: tissue
Association: gene-tissue associations by differential expression of gene across tissues
Measurement: gene expression by microarray

High expression (70):
PKD2L1, FREM3, SLC22A10, GGN, B4GALT2, MSL3B, BORCS8-MEF2B, PPP1R26, GAST, LSP1, ZNF575, TMEM132A, SNAI3-AS1, LANCL2, FRG1BP, NEK2, CDRT15P3, RGR, SPATC1L, BTC, FLJ22184, PID1, PEX26, DUSP5P1, MET,
GPR153, SPINK2, AARD, NPPA, PGPEP1L, MARCHF4, SYNPO, FOXD4L3, CLSPN, CEP170B, TMEM170B, MSX1, SFXN5, ARHGAP33, IL1RAPL2, C1R, ABCC12, RASIP1, OMP, B3GNT4, PHLPP2, PYDC2, LINC00663, NKD2, ACVR1B,
PRTN3, MGP, KIRREL3, ACBD7, DUXAP10, P2RX5, C3orf52, GYPB, TWIST1, NPM3, U2AF2, AQP9, AGBL1, EXD1, AREG, ARNT2, SPMIP2, GAS2L1P2, FBXO41, KREMEN2

Low expression (173):
QSOX1, TDRD3, RCL1, CYP2D7, AQP6, NBPF1, ZNF20, NSUN2, HLA-DRA, HLA-DQA1, HNRNPF, CATSPERE, SERHL, HLA-DPA1, TGFB1I1, FMO2, HLA-DPB1, DNHD1, METTL17, RPS27L, TREM2, KYNU, MS4A6A, CDK4, NUP188,
GLT8D1, CD44, HLA-DMB, ITGB3BP, HLA-DRB1, ASMT, RPP38, CLEC2B, SGK1, ANGPT1, TSPAN8, PPP1CC, TMEM69, RWDD4, MS4A4A, GUSBP2, DPF2, TEKT4P2, ODR4, MAP2K3, SCRN2, HEATR6, ARHGEF19, LILRB2, LOC401131,
DEFB121, GADD45B, TRIP10, TFG, LOC729839, SFXN2, ESYT2, HSPBAP1, SLC35B2, TARS3, ZIC1, PEX1, PCSK7, BST1, KDF1, PLBD1, EBI3, FGF20, TAP1, F10, CENPQ, PNPLA2, C14orf93, AUH, PPP6R3,
FKBP7, ECI2, NAGA, SNHG7, RPA1, OLFML3, TPRKB, LOC100134173, TMEM214, CWF19L2, CREB3L4, RBM3, PDZK1, SNRNP48, LIMD1, DDX11, HLA-DRB5, SPG21, NUP205, CCDC142, FLVCR1-DT, KCNJ13, IRF2, HIBADH, C4A,
DUT, HCG22, ATP6V0A2, SCTR, CA5A, PIM3, LPXN, SON, GGPS1, MS4A7, PTPN12, HLA-DQA2, ADPGK, CPB1, PLAT, HLA-DMA, CRYL1, NPM1, VASP, SERPINB9, TOB1, PCMTD1, PHF1, CLIP4, EP400P1,
SYK, WBP4, CLGN, IRF2BP2, ARL13B, FAM221A, XBP1, PRSS27, TTC4, PLP2, B4GALT1, CYP3A43, LILRB3, HESX1, ETFBKMT, POC1B, GALNT3, MRPL42, TMED4, ATRAID, PLEKHG4, EEF1B2, SMARCD2, TEAD4, PMAIP1,
NBR1, PCOLCE, FAIM, CLEC17A, FRA10AC1, SEC61A2, ABHD12, ZBTB1, CLIC1, PSMC5, SCAMP2, SLC25A28, CLTCL1, CD14, HLA-DPB2, CHST4, CFAP97, CPS1, TNPO1, NAT9, ACTL6A, RCC2, ZNF792

Set: middle temporal gyrus, right, inferior bank of gyrus
